Structure: medial meniscus of knee
Species: Mus musculus
Database: Alliance of Genome Resources curated wild-type expression
Identifier: EMAPA:38007
Parent terms: is a meniscus of knee
Aspect: anatomical structure

Genes expressed here (1):
- Col2a1 (collagen, type II, alpha 1): (TS28, RNA in situ) PMID:19014360
